Structure: pelvic fin
Species: Danio rerio
Database: Alliance of Genome Resources curated wild-type expression
Description: Paired fin located in the abdominal position of the body.
Identifier: ZFA:0001184
Synonyms: pelvic fins
Parent terms: is a paired fin
Child terms with annotated genes: pelvic fin skeleton (2)
Aspect: zebrafish anatomy

Genes expressed here (2):
- serpinb1l1 (serpin peptidase inhibitor, clade B (ovalbumin), member 1, like 1): (Adult, RT-PCR) PMID:36772997
- serpinb1l3 (serpin peptidase inhibitor, clade B (ovalbumin), member 1, like 3): (Adult, RT-PCR) PMID:36772997

Further genes annotated to more specific terms (2):
bmp2b, shha
